Phenotype: histone H2B conserved C-terminal lysine deubiquitinase activity
Species: Danio rerio
Database: ZFIN single-gene phenotypes, by affected structure or process
Description: A histone deubiquitinase that cleaves ubiquitin from the conserved C-terminal lysine residue of a histone H2B protein to which it is conjugated. The conserved lysine residue is K119 in fission yeast, K123 in budding yeast, and K120 in mammals.
Identifier: GO:0140935
Parent terms: is a histone H2B deubiquitinase activity
Aspect: molecular function

Genes whose perturbation gives this phenotype (1):
- atxn7 (ataxin 7): (disrupted) AB + MO1-atxn7 ZDB-PUB-181118-11
